GO term: dorsal root ganglion development
Species: Rattus norvegicus
Database: Gene Ontology annotations
Description: The process whose specific outcome is the progression of a dorsal root ganglion over time, from its formation to the mature structure.
Identifier: GO:1990791
Synonyms: DRG development
Parent terms: is a ganglion development
Child terms with annotated genes: dorsal root ganglion morphogenesis (2)
Aspect: biological process
Evidence codes: IEA electronic annotation; IEP expression pattern; ISO sequence orthology; ISS sequence or structural similarity

Genes annotated directly (5):
- Rgs4 (regulator of G-protein signaling 4): involved in, IEP PMID:14550772
- Rapgef3 (Rap guanine nucleotide exchange factor 3): involved in, IEP PMID:18583150
- Unc5c (unc-5 netrin receptor C): involved in, ISS; ISO
- Pou4f2 (POU class 4 homeobox 2): involved in, ISS; IEA; ISO
- Tubb3 (tubulin, beta 3 class III): involved in, ISS; IEA; ISO

Genes annotated directly: involved in, ISO (5):
- Tubb4b (tubulin, beta 4B class IVb)
- Tubb4a (tubulin, beta 4A class IVa)
- Ctnnb1 (catenin beta 1)
- Tubb5 (tubulin, beta 5 class I)
- Tubb6 (tubulin, beta 6 class V)

Further genes annotated to more specific terms (2):
- Nrp1 (neuropilin 1)
- Nrp2 (neuropilin 2)
